adenovirus
Homo sapiens, Harmonizome dataset GeneRIF Biological Term Annotations

Set type: biological term
Association: gene-biological term associations from literature-supported statements describing functions of genes
Measurement: association by literature curation

Genes (167):
ITGAX, NOTCH1, JAG1, NAMPT, ZMYND11, SERPINF1, XRCC4, BIRC5, PAF1, MDK, GINS2, CCND1, ITCH, CD209, BCL2, MIR214, LAMP1, CTBP1, ZEB1, EP400, SSTR2, CTNNB1, CD86, NUP214, MRE11,
MICA, EIF4EBP1, PTGIS, PPP2R2A, ITGAV, RIGI, PTHLH, RELA, WWP1, ITGA3, BAK1, SIN3A, PPP2R2B, CBL, RYBP, CD55, SMAD7, HIF1A, THRB, GUSB, IL15, BCL2L1, NUP205, COL4A2, CD4,
U2AF1, TSHR, ITGB1, BAX, EIF4E, APOB, PEA15, TNFRSF11B, TFDP1, MKI67, LIG4, HMOX1, RHOC, ITGB5, LTF, CR1, SUMO3, BLM, HNRNPUL1, MAP3K5, NFKB1, RNF20, CD59, RAD50, EGFR,
TIMP2, NEK9, PRKAA1, JAK1, ST13, YBX1, MICB, MDM2, CTSB, RB1, MFN2, TBX21, APOA1, CFLAR, MED23, SAT1, DLL4, CXCL8, IL15RA, TNFRSF10B, IKBKB, TBK1, XPO1, C1QBP, TERT,
RHOA, NEWENTRY, PML, CGAS, SOCS3, WWP2, HGF, MAPK8, POLR2A, CSK, VEGFA, PTGS2, ADIPOQ, TNFAIP3, JAM3, STING1, EIF4G1, FOXO3, OAS1, ATF1, APP, ZBED1, ENTPD4, ATM, TNFSF10,
MYC, DAXX, HTR4, MCL1, CLMP, CD46, CD80, C1QC, IFNB1, CHEK2, IL24, TP53, DEFA5, CD40, CASP9, MPDZ, TRIM33, PAX6, MAP4, SP100, CSNK2A1, STAT3, E2F1, CCR5, DLG1,
NLRP3, PSMB10, NBN, FAS, HDAC1, BMI1, CUX1, CHEK1, F10, PXN, TGFB1, GZMH, TNFRSF10A, CUL5, CXADR, NTRK3, MKNK1
